HEATR3
Homo sapiens, Enrichr library BioPlex 2017

Set type: proteins that physically interact with the named protein or belong to its complex
Resource: http://bioplex.hms.harvard.edu/

Genes (25):
- B3GAT3 (beta-1,3-glucuronyltransferase 3)
- CD70 (CD70 molecule)
- CD83 (CD83 molecule)
- CHRM3 (cholinergic receptor muscarinic 3)
- CHRM4 (cholinergic receptor muscarinic 4)
- COMTD1 (catechol-O-methyltransferase domain containing 1)
- EPHA1 (EPH receptor A1)
- FZD10 (frizzled class receptor 10)
- GYPB (glycophorin B (MNS blood group))
- HTR2C (5-hydroxytryptamine receptor 2C)
- LMAN2 (lectin, mannose binding 2)
- LRFN4 (leucine rich repeat and fibronectin type III domain containing 4)
- LYPD3 (LY6/PLAUR domain containing 3)
- PACC1 (proton activated chloride channel 1)
- PNKD (PNKD metallo-beta-lactamase domain containing)
- PTGER3 (prostaglandin E receptor 3)
- SCARA3 (scavenger receptor class A member 3)
- SCN2B (sodium voltage-gated channel beta subunit 2)
- SIGLECL1 (SIGLEC family like 1)
- ST6GAL1 (ST6 beta-galactoside alpha-2,6-sialyltransferase 1)
- SURF2 (surfeit 2)
- TMEM171 (transmembrane protein 171)
- TMEM186 (transmembrane protein 186)
- UXS1 (UDP-glucuronate decarboxylase 1)
- VIPR2 (vasoactive intestinal peptide receptor 2)
